Relations of Homo sapiens GAST in curated interaction databases, through Pathway Commons

GAST interacts with AQP6 (IntAct/BioGRID) [PMID 32296183]; AQP9 (IntAct/BioGRID) [PMID 32296183]; ASPH (IntAct/BioGRID) [PMID 32296183]; ATE1 (IntAct/BioGRID) [PMID 28514442, 33961781]; BCAR3 (IntAct/BioGRID) [PMID 28514442, 33961781]; BCL2L13 (IntAct/BioGRID) [PMID 32296183]; CCKBR (DIP) [PMID 8824290]; CISD2 (IntAct/BioGRID) [PMID 32296183]; CP (HPRD) [PMID 463490]; CPD (BioGRID) [PMID 33961781]; CPE (HPRD) [PMID 9369230]; CREB3L1 (IntAct/BioGRID) [PMID 32296183]; CROCCP2 (IntAct/BioGRID) [PMID 28514442, 33961781]; CYB5R3 (IntAct/BioGRID) [PMID 32296183]; DEFA5 (BioGRID) [PMID 33961781]; DSCR4 (BioGRID) [PMID 33961781]; ERGIC3 (IntAct/BioGRID) [PMID 32296183]; FAM209A (IntAct/BioGRID) [PMID 32296183]; FHIT (BioGRID) [PMID 33961781]; GOLM1 (IntAct/BioGRID) [PMID 32296183]; GPR152 (IntAct/BioGRID) [PMID 32296183]; GTSE1 (IntAct/BioGRID) [PMID 28514442, 33961781]; HECTD3 (IntAct/BioGRID) [PMID 28514442, 33961781]; HSPA5 (BioGRID) [PMID 33961781]; KIR2DL3 (IntAct/BioGRID) [PMID 32296183].
GAST interacts with KRT34 (IntAct/BioGRID) [PMID 32296183]; LHFPL2 (IntAct/BioGRID) [PMID 32296183]; MEP1B (BioGRID/HPRD) [PMID 11278902]; MMD (IntAct/BioGRID) [PMID 32296183]; MME (HPRD) [PMID 2736261]; MUC1 (IntAct/BioGRID) [PMID 32296183]; NME2P1 (IntAct/BioGRID) [PMID 28514442, 33961781]; PCDHB16 (IntAct/BioGRID) [PMID 28514442, 33961781]; PDZK1IP1 (IntAct/BioGRID) [PMID 32296183]; PLP1 (IntAct/BioGRID) [PMID 32296183]; SLC10A1 (IntAct/BioGRID) [PMID 32296183]; TF (IntAct) [PMID 19664057]; TMEM52B (IntAct/BioGRID) [PMID 32296183]; XAGE3 (IntAct/BioGRID) [PMID 28514442, 33961781]; ZER1 (IntAct/BioGRID) [PMID 28514442, 33961781]; ZZEF1 (IntAct/BioGRID) [PMID 28514442, 33961781].